# DENDRITIC CELL CD123POS BLOOD

Organism: Homo sapiens
Source: SignatureDB (Staudt laboratory)

Genes (328):
ABHD15, ACSL3, AZIN2, AEBP1, AHI1, AKR1C3, ALDH5A1, ALOX5AP, AMIGO2, ANKRD36, APBB1IP, APP, AQP3, ARHGAP24, ASIP, ASPH, ATP13A2, BCL11A, BEND6, BLNK, BSPRY, BTG3, CCDC186, EDRF1, PRXL2A, SELENOH, C12orf75, RUBCNL, CFAP119, SNHG20, ARMH1, LAMP5, TMEM267, SMIM3, ZBED10P, SPMIP4, MTURN, RBIS, ERCC6L2, RABL6, TMEM268, CARD11, CCDC50, CCR2, CD164, CD2AP, CD36, CDC14A, CDCA7L, CDH23, CDK5R1, CDYL, CELF2, CIB2, CLCN5, CLEC4C, CLIC3, CLN8, CMKLR1, CNP, COBLL1, COL24A1, CRBN, CREB3L2, CRIM1, CRYM, CTNS, CTSB, CUEDC1, CUX2, CXCR3, CXXC5, CYB561A3, CYBB, CYP46A1, CYSLTR1, CYTH4, DACH1, DCK, DERL3, DMXL1, DPP4, DSN1, DUSP5, DUSP6, ENTPD3, EPDR1, EPHA2, EPHB1, EPS8L2, ERN1, ERO1B, ETS1, EXT1, NIBAN3, FAM185BP, FAM20B, FCHSD2, FCRLA, FHL1, FLJ38379, LINC-PINT, FMNL3, FYCO1, GAB1, GAPT, GAS6, GEN1, GGA2, GGH, GLCCI1, GLCE, GLT1D1, GPATCH2, GPM6B, ADGRG5, GPX7, GRAMD1B, GZMB, HHAT, HIGD1A, HIVEP1, HOMER1, HOXB2, HS3ST3B1, IGF2R, IGFBP3, IGHG1, IGKC, IL18R1, IFNLR1, IL3RA, INTS6, SNHG14, IRF7, ITM2C, ITPR2, KANK1, KCNH8, KCNK10, KCTD5, FAM30A, MTCL1, PALD1, ATOSA, KLHL3, KPTN, KRT5, P3H2, LHFPL2, LILRA4, LIME1, LMAN1, LOC100131564, LOC100506123, LOC100506776, LOC100506948, LOC150759, LOC158402, LOC285972, LOC400657, LOC643008, LOC643529, LRRC34, LRRC36, LTB, LY9, MAD2L1, MAGED1, MAP4K4, MAPKAPK2, MCC, MDC1, MDFIC, MED26, MGAT4A, MIR155HG, MNAT1, MREG, MSL3, MSRB3, MTHFD2L, MXRA7, MYB, MYBL2, MYO1E, MZB1, N4BP2L1, NCF1, MIR600HG, NEK8, NHLRC2, NLRP7, NOTCH4, NPC1, NRP1, NUCB2, OBSL1, OFD1, OGT, OPN3, OPTN, ORMDL3, OXSM, PACSIN1, PAG1, PAPLN, PCDH9, PCGF3, PCNT, PCNX1, GATB, PFKFB2, PHEX, PLCXD2, PLD4, PLXNA4, PMEPA1, PNOC, POLB, PPM1K, PPP1R14B, PPP1R16B, PRKCH, PRMT7, PROC, PRPF40B, PTCRA, PTGDS, PTPRCAP, PTPRM, PTPRS, RABGAP1L, RAD51AP1, RALGPS1, RASD1, RGS7, RIMS3, RNASEH2B, RRBP1, RUNX2, S100PBP, SCAMP5, SCARB2, SCN9A, SCYL3, SEC61A2, SEC61B, SEL1L3, SELENOS, SEPTIN1, SERPINF1, SERPINI1, SETBP1, SFXN3, SHD, SIDT1, SIVA1, SLA2, SLC15A4, SLC1A4, SLC20A1, SLC35F3, SLC37A1, SLC39A6, SLC5A3, SLC7A11, SLC7A5, SMC6, SMPD3, SNRPN, SNX9, SORL1, SOX4, SPHK1, SPIB, SRPX, ST6GALNAC4, STAMBPL1, STMN1, STRBP, STT3A, SUSD1, SVIP, TASP1, TBC1D24, TBC1D4, TCF3, TCF4, TCL1A, TCL6, TEX2, THSD1, TLR7, TLR9, FAABTP, NEMP1, TMEM53, TMIGD2, TNFRSF21, TOX2, TP53I13, TPM2, TRAF4, TSPAN13, TTC39A, TULP4, TXNDC5, UBE2E3, UBE2J1, UGCG, ULK1, USP11, USP24, VASH2, VEZF1, WASF1, WWOX, XBP1, YLPM1, YPEL1, TUT4, ZDHHC21, ZDHHC23, ZDHHC4, ZFAT, ZNF589, ZNF852
